Organism: Homo sapiens
Source: singleCellBase
Tissue: Blood

Markers, PMID 30110645 (26):
AURKB, BUB1, BUB1B, CCNA2, CCNB1, CCNB2, CDC20, CDCA2, CDCA3, CDCA5, CDCAB, CDK1, CENPF, CENPW, CHEK1, CLEC12A, CXCR4, KIF11, KIF18B, KIF2C, KIFC1, MCM4, MCM8, MKI67, TIMELESS,
UBE2C

Cell type: Xcr1-cd1s, Blood
Papers: Large-Scale Human Dendritic Cell Differentiation Revealing Notch-Dependent Lineage Bifurcation and Heterogeneity
